Organism: Homo sapiens
Source: miEAA, GO Annotations indirect mature (part 2 of 2)

microRNAs, continued:
hsa-miR-4739, hsa-miR-4740-3p, hsa-miR-4741, hsa-miR-4742-3p, hsa-miR-4742-5p, hsa-miR-4743-3p, hsa-miR-4744, hsa-miR-4745-3p, hsa-miR-4745-5p, hsa-miR-4746-3p, hsa-miR-4747-3p, hsa-miR-4747-5p, hsa-miR-4748, hsa-miR-4749-3p, hsa-miR-4752, hsa-miR-4753-3p, hsa-miR-4753-5p, hsa-miR-4755-3p, hsa-miR-4755-5p, hsa-miR-4756-3p, hsa-miR-4756-5p, hsa-miR-4757-5p, hsa-miR-4758-3p, hsa-miR-4758-5p, hsa-miR-4761-3p,
hsa-miR-4761-5p, hsa-miR-4762-5p, hsa-miR-4763-3p, hsa-miR-4763-5p, hsa-miR-4764-3p, hsa-miR-4764-5p, hsa-miR-4765, hsa-miR-4766-3p, hsa-miR-4767, hsa-miR-4768-3p, hsa-miR-4768-5p, hsa-miR-4769-3p, hsa-miR-4769-5p, hsa-miR-4770, hsa-miR-4771, hsa-miR-4772-3p, hsa-miR-4772-5p, hsa-miR-4773, hsa-miR-4774-5p, hsa-miR-4775, hsa-miR-4776-3p, hsa-miR-4777-5p, hsa-miR-4778-3p, hsa-miR-4778-5p, hsa-miR-4779,
hsa-miR-4780, hsa-miR-4781-3p, hsa-miR-4782-3p, hsa-miR-4782-5p, hsa-miR-4784, hsa-miR-4786-5p, hsa-miR-4789-3p, hsa-miR-4789-5p, hsa-miR-4790-3p, hsa-miR-4791, hsa-miR-4793-3p, hsa-miR-4793-5p, hsa-miR-4794, hsa-miR-4795-5p, hsa-miR-4796-3p, hsa-miR-4797-3p, hsa-miR-4797-5p, hsa-miR-4798-5p, hsa-miR-4799-3p, hsa-miR-4801, hsa-miR-4802-3p, hsa-miR-4802-5p, hsa-miR-4803, hsa-miR-4804-3p, hsa-miR-483-3p,
hsa-miR-483-5p, hsa-miR-484, hsa-miR-485-3p, hsa-miR-485-5p, hsa-miR-486-3p, hsa-miR-486-5p, hsa-miR-488-3p, hsa-miR-488-5p, hsa-miR-489-3p, hsa-miR-490-3p, hsa-miR-490-5p, hsa-miR-491-3p, hsa-miR-491-5p, hsa-miR-493-3p, hsa-miR-493-5p, hsa-miR-494-3p, hsa-miR-495-3p, hsa-miR-495-5p, hsa-miR-496, hsa-miR-497-3p, hsa-miR-497-5p, hsa-miR-498-5p, hsa-miR-4999-3p, hsa-miR-499a-5p, hsa-miR-499b-5p,
hsa-miR-5000-3p, hsa-miR-5000-5p, hsa-miR-5001-3p, hsa-miR-5001-5p, hsa-miR-5002-5p, hsa-miR-5003-3p, hsa-miR-5003-5p, hsa-miR-5006-3p, hsa-miR-5006-5p, hsa-miR-5007-3p, hsa-miR-5008-5p, hsa-miR-5009-3p, hsa-miR-500a-5p, hsa-miR-500b-3p, hsa-miR-501-3p, hsa-miR-501-5p, hsa-miR-5010-3p, hsa-miR-5011-5p, hsa-miR-502-3p, hsa-miR-502-5p, hsa-miR-503-3p, hsa-miR-503-5p, hsa-miR-504-3p, hsa-miR-5047, hsa-miR-505-3p,
hsa-miR-505-5p, hsa-miR-506-3p, hsa-miR-506-5p, hsa-miR-507, hsa-miR-508-3p, hsa-miR-508-5p, hsa-miR-5087, hsa-miR-5088-3p, hsa-miR-5089-5p, hsa-miR-509-3-5p, hsa-miR-509-3p, hsa-miR-509-5p, hsa-miR-5094, hsa-miR-510-3p, hsa-miR-510-5p, hsa-miR-5100, hsa-miR-511-5p, hsa-miR-512-3p, hsa-miR-512-5p, hsa-miR-513a-3p, hsa-miR-513a-5p, hsa-miR-513b-3p, hsa-miR-513b-5p, hsa-miR-513c-3p, hsa-miR-513c-5p,
hsa-miR-514b-5p, hsa-miR-515-5p, hsa-miR-516b-5p, hsa-miR-517-5p, hsa-miR-517a-3p, hsa-miR-517b-3p, hsa-miR-517c-3p, hsa-miR-5186, hsa-miR-5189-3p, hsa-miR-5189-5p, hsa-miR-518a-5p, hsa-miR-518c-5p, hsa-miR-518d-5p, hsa-miR-518e-5p, hsa-miR-518f-5p, hsa-miR-5190, hsa-miR-5192, hsa-miR-5193, hsa-miR-5194, hsa-miR-5195-3p, hsa-miR-5195-5p, hsa-miR-5196-3p, hsa-miR-5196-5p, hsa-miR-5197-3p, hsa-miR-5197-5p,
hsa-miR-519a-3p, hsa-miR-519a-5p, hsa-miR-519b-3p, hsa-miR-519b-5p, hsa-miR-519c-3p, hsa-miR-519c-5p, hsa-miR-519d-3p, hsa-miR-519d-5p, hsa-miR-519e-5p, hsa-miR-520a-3p, hsa-miR-520a-5p, hsa-miR-520b-3p, hsa-miR-520c-3p, hsa-miR-520c-5p, hsa-miR-520d-3p, hsa-miR-520d-5p, hsa-miR-520e-3p, hsa-miR-520g-3p, hsa-miR-520g-5p, hsa-miR-520h, hsa-miR-522-5p, hsa-miR-523-5p, hsa-miR-524-5p, hsa-miR-525-5p, hsa-miR-526a-5p,
hsa-miR-526b-3p, hsa-miR-526b-5p, hsa-miR-527, hsa-miR-532-3p, hsa-miR-539-3p, hsa-miR-539-5p, hsa-miR-541-3p, hsa-miR-541-5p, hsa-miR-542-3p, hsa-miR-542-5p, hsa-miR-543, hsa-miR-544a, hsa-miR-544b, hsa-miR-545-3p, hsa-miR-548a-3p, hsa-miR-548a-5p, hsa-miR-548aa, hsa-miR-548ab, hsa-miR-548ac, hsa-miR-548ad-5p, hsa-miR-548ae-3p, hsa-miR-548ae-5p, hsa-miR-548ag, hsa-miR-548ah-3p, hsa-miR-548ah-5p,
hsa-miR-548ai, hsa-miR-548aj-3p, hsa-miR-548aj-5p, hsa-miR-548ak, hsa-miR-548am-3p, hsa-miR-548am-5p, hsa-miR-548an, hsa-miR-548ao-3p, hsa-miR-548ao-5p, hsa-miR-548ap-3p, hsa-miR-548ap-5p, hsa-miR-548aq-3p, hsa-miR-548aq-5p, hsa-miR-548ar-3p, hsa-miR-548ar-5p, hsa-miR-548as-3p, hsa-miR-548as-5p, hsa-miR-548at-3p, hsa-miR-548at-5p, hsa-miR-548au-3p, hsa-miR-548au-5p, hsa-miR-548av-3p, hsa-miR-548av-5p, hsa-miR-548aw, hsa-miR-548ax,
hsa-miR-548ay-3p, hsa-miR-548ay-5p, hsa-miR-548az-3p, hsa-miR-548az-5p, hsa-miR-548b-3p, hsa-miR-548b-5p, hsa-miR-548ba, hsa-miR-548bb-3p, hsa-miR-548bb-5p, hsa-miR-548c-3p, hsa-miR-548c-5p, hsa-miR-548d-3p, hsa-miR-548d-5p, hsa-miR-548e-3p, hsa-miR-548e-5p, hsa-miR-548f-3p, hsa-miR-548f-5p, hsa-miR-548g-3p, hsa-miR-548g-5p, hsa-miR-548h-3p, hsa-miR-548h-5p, hsa-miR-548i, hsa-miR-548j-3p, hsa-miR-548j-5p, hsa-miR-548k,
hsa-miR-548l, hsa-miR-548m, hsa-miR-548n, hsa-miR-548o-3p, hsa-miR-548o-5p, hsa-miR-548p, hsa-miR-548q, hsa-miR-548s, hsa-miR-548t-3p, hsa-miR-548t-5p, hsa-miR-548u, hsa-miR-548v, hsa-miR-548w, hsa-miR-548x-3p, hsa-miR-548x-5p, hsa-miR-548y, hsa-miR-548z, hsa-miR-550a-3-5p, hsa-miR-550a-3p, hsa-miR-550a-5p, hsa-miR-550b-2-5p, hsa-miR-550b-3p, hsa-miR-551b-5p, hsa-miR-552-3p, hsa-miR-552-5p,
hsa-miR-554, hsa-miR-556-5p, hsa-miR-557, hsa-miR-5572, hsa-miR-5579-5p, hsa-miR-558, hsa-miR-5580-3p, hsa-miR-5581-3p, hsa-miR-5582-3p, hsa-miR-5582-5p, hsa-miR-5583-5p, hsa-miR-5584-5p, hsa-miR-5585-3p, hsa-miR-5585-5p, hsa-miR-5586-3p, hsa-miR-5586-5p, hsa-miR-5587-5p, hsa-miR-5588-3p, hsa-miR-5588-5p, hsa-miR-5589-3p, hsa-miR-5589-5p, hsa-miR-559, hsa-miR-5590-3p, hsa-miR-5591-3p, hsa-miR-5591-5p,
hsa-miR-561-3p, hsa-miR-562, hsa-miR-563, hsa-miR-564, hsa-miR-567, hsa-miR-568, hsa-miR-5680, hsa-miR-5681a, hsa-miR-5681b, hsa-miR-5682, hsa-miR-5683, hsa-miR-5688, hsa-miR-5689, hsa-miR-5690, hsa-miR-5691, hsa-miR-5692a, hsa-miR-5692b, hsa-miR-5692c, hsa-miR-5693, hsa-miR-5694, hsa-miR-5695, hsa-miR-5696, hsa-miR-5697, hsa-miR-5698, hsa-miR-5699-3p,
hsa-miR-5699-5p, hsa-miR-570-3p, hsa-miR-570-5p, hsa-miR-5701, hsa-miR-5702, hsa-miR-5703, hsa-miR-5706, hsa-miR-571, hsa-miR-574-5p, hsa-miR-575, hsa-miR-576-3p, hsa-miR-576-5p, hsa-miR-577, hsa-miR-578, hsa-miR-5787, hsa-miR-579-3p, hsa-miR-580-3p, hsa-miR-581, hsa-miR-584-3p, hsa-miR-585-5p, hsa-miR-586, hsa-miR-587, hsa-miR-588, hsa-miR-589-3p, hsa-miR-590-3p,
hsa-miR-590-5p, hsa-miR-591, hsa-miR-593-3p, hsa-miR-593-5p, hsa-miR-595, hsa-miR-596, hsa-miR-597-3p, hsa-miR-597-5p, hsa-miR-598-3p, hsa-miR-599, hsa-miR-601, hsa-miR-602, hsa-miR-603, hsa-miR-605-3p, hsa-miR-605-5p, hsa-miR-6069, hsa-miR-607, hsa-miR-6072, hsa-miR-6073, hsa-miR-6074, hsa-miR-6077, hsa-miR-6079, hsa-miR-608, hsa-miR-6080, hsa-miR-6081,
hsa-miR-6083, hsa-miR-6085, hsa-miR-6086, hsa-miR-6088, hsa-miR-6089, hsa-miR-6090, hsa-miR-610, hsa-miR-612, hsa-miR-6124, hsa-miR-6126, hsa-miR-6127, hsa-miR-6128, hsa-miR-6129, hsa-miR-6130, hsa-miR-6133, hsa-miR-6134, hsa-miR-615-3p, hsa-miR-615-5p, hsa-miR-616-3p, hsa-miR-616-5p, hsa-miR-6165, hsa-miR-619-3p, hsa-miR-619-5p, hsa-miR-620, hsa-miR-621,
hsa-miR-622, hsa-miR-623, hsa-miR-624-3p, hsa-miR-625-5p, hsa-miR-627-3p, hsa-miR-628-3p, hsa-miR-629-3p, hsa-miR-629-5p, hsa-miR-630, hsa-miR-633, hsa-miR-635, hsa-miR-637, hsa-miR-638, hsa-miR-641, hsa-miR-642a-3p, hsa-miR-642a-5p, hsa-miR-642b-3p, hsa-miR-642b-5p, hsa-miR-644a, hsa-miR-646, hsa-miR-648, hsa-miR-649, hsa-miR-6499-3p, hsa-miR-6499-5p, hsa-miR-650,
hsa-miR-6500-3p, hsa-miR-6500-5p, hsa-miR-6501-3p, hsa-miR-6502-3p, hsa-miR-6503-5p, hsa-miR-6504-3p, hsa-miR-6505-3p, hsa-miR-6505-5p, hsa-miR-6506-5p, hsa-miR-6507-3p, hsa-miR-6507-5p, hsa-miR-6508-3p, hsa-miR-6508-5p, hsa-miR-6509-3p, hsa-miR-651-3p, hsa-miR-651-5p, hsa-miR-6510-5p, hsa-miR-6511a-3p, hsa-miR-6511a-5p, hsa-miR-6511b-3p, hsa-miR-6511b-5p, hsa-miR-6512-3p, hsa-miR-6512-5p, hsa-miR-6513-3p, hsa-miR-6513-5p,
hsa-miR-6514-5p, hsa-miR-6515-3p, hsa-miR-6515-5p, hsa-miR-6516-3p, hsa-miR-6516-5p, hsa-miR-652-3p, hsa-miR-653-3p, hsa-miR-653-5p, hsa-miR-654-3p, hsa-miR-654-5p, hsa-miR-655-5p, hsa-miR-656-3p, hsa-miR-656-5p, hsa-miR-657, hsa-miR-658, hsa-miR-659-3p, hsa-miR-660-3p, hsa-miR-660-5p, hsa-miR-661, hsa-miR-663a, hsa-miR-664a-3p, hsa-miR-664a-5p, hsa-miR-664b-3p, hsa-miR-664b-5p, hsa-miR-665,
hsa-miR-668-3p, hsa-miR-668-5p, hsa-miR-670-3p, hsa-miR-670-5p, hsa-miR-671-3p, hsa-miR-671-5p, hsa-miR-6715a-3p, hsa-miR-6715b-3p, hsa-miR-6715b-5p, hsa-miR-6716-5p, hsa-miR-6719-3p, hsa-miR-6720-3p, hsa-miR-6720-5p, hsa-miR-6721-5p, hsa-miR-6722-5p, hsa-miR-6726-5p, hsa-miR-6727-3p, hsa-miR-6728-3p, hsa-miR-6728-5p, hsa-miR-6729-3p, hsa-miR-6730-3p, hsa-miR-6731-5p, hsa-miR-6732-3p, hsa-miR-6732-5p, hsa-miR-6733-5p,
hsa-miR-6734-3p, hsa-miR-6734-5p, hsa-miR-6735-3p, hsa-miR-6735-5p, hsa-miR-6736-3p, hsa-miR-6736-5p, hsa-miR-6737-5p, hsa-miR-6738-3p, hsa-miR-6738-5p, hsa-miR-6739-3p, hsa-miR-6739-5p, hsa-miR-6741-3p, hsa-miR-6741-5p, hsa-miR-6742-5p, hsa-miR-6743-5p, hsa-miR-6744-3p, hsa-miR-6744-5p, hsa-miR-6745, hsa-miR-6746-3p, hsa-miR-6746-5p, hsa-miR-6747-3p, hsa-miR-6747-5p, hsa-miR-6748-3p, hsa-miR-6748-5p, hsa-miR-6749-3p,
hsa-miR-675-3p, hsa-miR-675-5p, hsa-miR-6750-5p, hsa-miR-6751-5p, hsa-miR-6752-3p, hsa-miR-6752-5p, hsa-miR-6753-3p, hsa-miR-6753-5p, hsa-miR-6754-3p, hsa-miR-6754-5p, hsa-miR-6755-3p, hsa-miR-6755-5p, hsa-miR-6756-3p, hsa-miR-6756-5p, hsa-miR-6757-3p, hsa-miR-6757-5p, hsa-miR-6758-3p, hsa-miR-6758-5p, hsa-miR-6759-5p, hsa-miR-676-3p, hsa-miR-676-5p, hsa-miR-6760-3p, hsa-miR-6760-5p, hsa-miR-6762-5p, hsa-miR-6763-5p,
hsa-miR-6764-3p, hsa-miR-6764-5p, hsa-miR-6765-3p, hsa-miR-6766-3p, hsa-miR-6766-5p, hsa-miR-6768-3p, hsa-miR-6768-5p, hsa-miR-6769a-3p, hsa-miR-6769b-3p, hsa-miR-6770-5p, hsa-miR-6771-3p, hsa-miR-6771-5p, hsa-miR-6772-5p, hsa-miR-6773-3p, hsa-miR-6774-5p, hsa-miR-6775-3p, hsa-miR-6776-5p, hsa-miR-6777-5p, hsa-miR-6778-3p, hsa-miR-6778-5p, hsa-miR-6779-5p, hsa-miR-6780a-3p, hsa-miR-6780a-5p, hsa-miR-6780b-3p, hsa-miR-6780b-5p,
hsa-miR-6781-3p, hsa-miR-6782-5p, hsa-miR-6783-3p, hsa-miR-6784-3p, hsa-miR-6784-5p, hsa-miR-6785-5p, hsa-miR-6787-3p, hsa-miR-6787-5p, hsa-miR-6788-3p, hsa-miR-6788-5p, hsa-miR-6789-5p, hsa-miR-6790-3p, hsa-miR-6790-5p, hsa-miR-6791-3p, hsa-miR-6792-3p, hsa-miR-6792-5p, hsa-miR-6793-3p, hsa-miR-6793-5p, hsa-miR-6794-3p, hsa-miR-6794-5p, hsa-miR-6795-3p, hsa-miR-6795-5p, hsa-miR-6796-3p, hsa-miR-6796-5p, hsa-miR-6797-5p,
hsa-miR-6798-3p, hsa-miR-6798-5p, hsa-miR-6799-5p, hsa-miR-6800-3p, hsa-miR-6800-5p, hsa-miR-6801-3p, hsa-miR-6802-5p, hsa-miR-6803-5p, hsa-miR-6804-5p, hsa-miR-6805-3p, hsa-miR-6805-5p, hsa-miR-6806-3p, hsa-miR-6806-5p, hsa-miR-6807-3p, hsa-miR-6807-5p, hsa-miR-6808-5p, hsa-miR-6809-3p, hsa-miR-6809-5p, hsa-miR-6810-3p, hsa-miR-6810-5p, hsa-miR-6811-5p, hsa-miR-6812-5p, hsa-miR-6813-3p, hsa-miR-6813-5p, hsa-miR-6814-3p,
hsa-miR-6814-5p, hsa-miR-6815-3p, hsa-miR-6815-5p, hsa-miR-6816-5p, hsa-miR-6817-3p, hsa-miR-6817-5p, hsa-miR-6818-3p, hsa-miR-6818-5p, hsa-miR-6819-5p, hsa-miR-6820-5p, hsa-miR-6821-3p, hsa-miR-6822-5p, hsa-miR-6823-5p, hsa-miR-6824-3p, hsa-miR-6824-5p, hsa-miR-6825-5p, hsa-miR-6826-3p, hsa-miR-6827-5p, hsa-miR-6828-5p, hsa-miR-6829-3p, hsa-miR-6829-5p, hsa-miR-6830-3p, hsa-miR-6830-5p, hsa-miR-6831-5p, hsa-miR-6832-3p,
hsa-miR-6832-5p, hsa-miR-6833-3p, hsa-miR-6834-3p, hsa-miR-6834-5p, hsa-miR-6835-3p, hsa-miR-6835-5p, hsa-miR-6836-3p, hsa-miR-6837-3p, hsa-miR-6838-3p, hsa-miR-6838-5p, hsa-miR-6839-3p, hsa-miR-6840-3p, hsa-miR-6842-5p, hsa-miR-6843-3p, hsa-miR-6844, hsa-miR-6845-3p, hsa-miR-6845-5p, hsa-miR-6846-3p, hsa-miR-6846-5p, hsa-miR-6847-3p, hsa-miR-6847-5p, hsa-miR-6848-3p, hsa-miR-6848-5p, hsa-miR-6849-3p, hsa-miR-6849-5p,
hsa-miR-6851-5p, hsa-miR-6852-3p, hsa-miR-6853-5p, hsa-miR-6854-5p, hsa-miR-6855-3p, hsa-miR-6855-5p, hsa-miR-6856-3p, hsa-miR-6856-5p, hsa-miR-6857-5p, hsa-miR-6858-3p, hsa-miR-6858-5p, hsa-miR-6859-3p, hsa-miR-6859-5p, hsa-miR-6860, hsa-miR-6861-5p, hsa-miR-6862-3p, hsa-miR-6864-5p, hsa-miR-6865-3p, hsa-miR-6865-5p, hsa-miR-6866-3p, hsa-miR-6867-3p, hsa-miR-6867-5p, hsa-miR-6868-3p, hsa-miR-6868-5p, hsa-miR-6869-5p,
hsa-miR-6870-3p, hsa-miR-6871-3p, hsa-miR-6871-5p, hsa-miR-6872-5p, hsa-miR-6873-3p, hsa-miR-6873-5p, hsa-miR-6874-3p, hsa-miR-6874-5p, hsa-miR-6875-3p, hsa-miR-6875-5p, hsa-miR-6876-5p, hsa-miR-6878-3p, hsa-miR-6878-5p, hsa-miR-6879-3p, hsa-miR-6879-5p, hsa-miR-6880-5p, hsa-miR-6881-3p, hsa-miR-6882-5p, hsa-miR-6883-5p, hsa-miR-6884-3p, hsa-miR-6884-5p, hsa-miR-6885-3p, hsa-miR-6885-5p, hsa-miR-6886-3p, hsa-miR-6887-3p,
hsa-miR-6887-5p, hsa-miR-6888-5p, hsa-miR-6889-3p, hsa-miR-6890-3p, hsa-miR-6890-5p, hsa-miR-6891-3p, hsa-miR-6891-5p, hsa-miR-6892-3p, hsa-miR-6892-5p, hsa-miR-6893-5p, hsa-miR-6894-5p, hsa-miR-6895-3p, hsa-miR-7-1-3p, hsa-miR-7-2-3p, hsa-miR-7-5p, hsa-miR-708-5p, hsa-miR-7106-5p, hsa-miR-7107-3p, hsa-miR-7107-5p, hsa-miR-7108-3p, hsa-miR-7108-5p, hsa-miR-7109-3p, hsa-miR-7109-5p, hsa-miR-7110-3p, hsa-miR-7110-5p,
hsa-miR-7111-3p, hsa-miR-7112-3p, hsa-miR-7113-3p, hsa-miR-7113-5p, hsa-miR-7150, hsa-miR-7151-3p, hsa-miR-7152-3p, hsa-miR-7152-5p, hsa-miR-7153-3p, hsa-miR-7154-5p, hsa-miR-7156-3p, hsa-miR-7156-5p, hsa-miR-7157-5p, hsa-miR-7158-3p, hsa-miR-7158-5p, hsa-miR-7159-3p, hsa-miR-7160-3p, hsa-miR-7160-5p, hsa-miR-7161-3p, hsa-miR-7161-5p, hsa-miR-7162-3p, hsa-miR-744-5p, hsa-miR-7515, hsa-miR-758-5p, hsa-miR-759,
hsa-miR-760, hsa-miR-761, hsa-miR-762, hsa-miR-764, hsa-miR-765, hsa-miR-766-3p, hsa-miR-766-5p, hsa-miR-767-3p, hsa-miR-767-5p, hsa-miR-769-3p, hsa-miR-769-5p, hsa-miR-770-5p, hsa-miR-7702, hsa-miR-7703, hsa-miR-7704, hsa-miR-7705, hsa-miR-7706, hsa-miR-7843-5p, hsa-miR-7844-5p, hsa-miR-7845-5p, hsa-miR-7847-3p, hsa-miR-7848-3p, hsa-miR-7849-3p, hsa-miR-7850-5p, hsa-miR-7856-5p,
hsa-miR-7974, hsa-miR-7977, hsa-miR-802, hsa-miR-8052, hsa-miR-8054, hsa-miR-8055, hsa-miR-8056, hsa-miR-8057, hsa-miR-8060, hsa-miR-8062, hsa-miR-8063, hsa-miR-8064, hsa-miR-8065, hsa-miR-8066, hsa-miR-8067, hsa-miR-8068, hsa-miR-8069, hsa-miR-8071, hsa-miR-8072, hsa-miR-8073, hsa-miR-8076, hsa-miR-8077, hsa-miR-8079, hsa-miR-8080, hsa-miR-8082,
hsa-miR-8083, hsa-miR-8084, hsa-miR-8085, hsa-miR-8087, hsa-miR-8485, hsa-miR-873-3p, hsa-miR-873-5p, hsa-miR-874-3p, hsa-miR-875-3p, hsa-miR-875-5p, hsa-miR-876-3p, hsa-miR-877-3p, hsa-miR-877-5p, hsa-miR-885-3p, hsa-miR-885-5p, hsa-miR-887-3p, hsa-miR-887-5p, hsa-miR-888-3p, hsa-miR-888-5p, hsa-miR-889-3p, hsa-miR-891b, hsa-miR-892a, hsa-miR-892b, hsa-miR-892c-3p, hsa-miR-892c-5p,
hsa-miR-9-3p, hsa-miR-9-5p, hsa-miR-920, hsa-miR-921, hsa-miR-922, hsa-miR-92a-1-5p, hsa-miR-92a-2-5p, hsa-miR-92a-3p, hsa-miR-92b-3p, hsa-miR-93-3p, hsa-miR-93-5p, hsa-miR-934, hsa-miR-935, hsa-miR-937-3p, hsa-miR-938, hsa-miR-939-3p, hsa-miR-939-5p, hsa-miR-940, hsa-miR-941, hsa-miR-942-3p, hsa-miR-942-5p, hsa-miR-944, hsa-miR-95-3p, hsa-miR-95-5p, hsa-miR-9500,
hsa-miR-96-5p, hsa-miR-98-3p, hsa-miR-98-5p, hsa-miR-99a-5p

microRNA set: transcription corepressor activity (GO:0003714)
